TMEM147 (Homo sapiens): relations recorded in MSigDB transcription factor motif sets

TMEM147 has its expression controlled by ATF1; ATF2; ATF3; CREB1; FOXD1; FOXF2; FOXQ1; JUN; LEF1.